MZT2A (Homo sapiens): relations recorded in curated interaction databases

MZT2A interacts with APP (BioGRID) [PMID 21832049]; CCP110 (IntAct) [PMID 35709258]; CDK5RAP2 (BioGRID) [PMID 21135143]; CSNK1A1 (IntAct/BioGRID) [PMID 23455922]; DDX3X (IntAct) [PMID 32814053]; HSPA1A (BioGRID) [PMID 33961781]; HSPA1B (BioGRID) [PMID 33961781]; HSPA7 (BioGRID) [PMID 33961781]; IKBKG (IntAct/BioGRID) [PMID 20098747]; LGALS3BP (IntAct/BioGRID) [PMID 26496610, 28514442, 33961781]; LRWD1 (IntAct/BioGRID) [PMID 26496610]; MZT1 (IntAct/BioGRID) [PMID 26496610, 28514442, 33961781]; NEDD1 (IntAct/BioGRID) [PMID 26496610]; NINL (IntAct/BioGRID) [PMID 26638075]; ODAD1 (BioGRID) [PMID 33961781]; SCAF11 (IntAct/BioGRID) [PMID 26496610]; SLAIN2 (IntAct/BioGRID) [PMID 26496610]; SLC15A3 (IntAct) [PMID 30833792]; TUBG1 (IntAct/BioGRID) [PMID 26496610]; TUBG2 (IntAct/BioGRID) [PMID 28514442, 33961781]; TUBGCP2 (IntAct/BioGRID) [PMID 23443559, 26496610]; TUBGCP3 (BioGRID) [PMID 23443559]; TUBGCP4 (IntAct/BioGRID) [PMID 26496610]; TUBGCP5 (IntAct/BioGRID) [PMID 26496610, 28514442, 33961781]; TXNDC12 (IntAct/BioGRID) [PMID 28514442, 33961781].
MZT2A interacts with UBA5 (IntAct/BioGRID) [PMID 26496610]; UNC93B1 (IntAct) [PMID 30833792].